ILK (integrin linked kinase)
Homo sapiens, KEA3, PTMsigDB library

Content: substrates from PTMsigDB

Substrates (6):
NACA, AKT1, MYL12B, PPP1R14A, PPP1R14C, PPP1R14B
